PDCL
Homo sapiens, Harmonizome dataset Pathway Commons Protein-Protein Interactions

phosducin-like. Phosducin-like protein is a putative modulator of heterotrimeric G proteins. The protein shares extensive amino acid sequence homology with phosducin, a phosphoprotein expressed in retina and pineal gland. Both phosducin-like protein and phosphoducin have been shown to regulate G-protein signaling by binding to the beta-gamma subunits of G proteins. [provided by RefSeq, Jul 2008] (NCBI Entrez Gene Database, 5082)

Link: http://www.ncbi.nlm.nih.gov/gene/5082
Set type: interacting protein
Association: protein-protein associations from low-throughput or high-throughput protein-protein interaction data
Measurement: association by data aggregation

Genes (19):
- PSMC5 (proteasome 26S subunit, ATPase 5)
- TCP1 (t-complex 1)
- CSNK2A1 (casein kinase 2 alpha 1)
- GRK2 (G protein-coupled receptor kinase 2)
- GNB3 (G protein subunit beta 3)
- FKBP8 (FKBP prolyl isomerase 8)
- SUGT1 (SGT1 assembly cochaperone of MIS12 kinetochore complex)
- PTGES3 (prostaglandin E synthase 3)
- GNB5 (G protein subunit beta 5)
- CACYBP (calcyclin binding protein)
- IKBKG (inhibitor of nuclear factor kappa B kinase regulatory subunit gamma)
- HSPBP1 (HSPA (Hsp70) binding protein 1)
- GNB2 (G protein subunit beta 2)
- GNB1 (G protein subunit beta 1)
- GNB4 (G protein subunit beta 4)
- EIF3I (eukaryotic translation initiation factor 3 subunit I)
- UBC (ubiquitin C)
- ELAVL1 (ELAV like RNA binding protein 1)
- CCT5 (chaperonin containing TCP1 subunit 5)
